glaucoma
Homo sapiens, Alliance of Genome Resources disease annotations

An eye disease that is characterized by an unstable or a sustained increase in the intraocular pressure which the eye cannot withstand without damage to its structure or impairment of its function.

Identifier: DOID:1686
Synonyms: glaucomas
Parent terms: is a eye disease; is a ocular hypertension
Child terms with annotated genes: primary congenital glaucoma (7); proximal renal tubular acidosis-ocular anomaly syndrome (1); Weill-Marchesani syndrome 2 (1); anterior segment dysgenesis 3 (1); anterior segment dysgenesis 4 (1); open-angle glaucoma (58); phacogenic glaucoma (13); angle-closure glaucoma (15); neovascular glaucoma (3); Early-Onset Glaucoma (1)
Evidence codes: IAGP association of genotype and phenotype; IDA direct assay; IEA electronic annotation; IEP expression pattern; IMP mutant phenotype

Associated genes (64):
- EPO (erythropoietin): marker via orthology, IEA based on Epo (Rno) | implicated, IDA PMID:17554621 | marker, IEP PMID:19741249
- MMP9 (matrix metallopeptidase 9): marker, IEP PMID:16185954
- PTPN11 (protein tyrosine phosphatase non-receptor type 11): marker, IEP PMID:30341011 | marker via orthology, IEA based on Ptpn11 (Rno)
- GMDS (GDP-mannose 4,6-dehydratase): implicated via orthology, IEA based on gmds (Dre)
- HEPH (hephaestin): marker, IEP PMID:28990066
- RFTN1 (raftlin, lipid raft linker 1): marker, IEP PMID:28990066 | marker via orthology, IEA based on Rftn1 (Rno)
- SERPINE1 (serpin family E member 1): marker, IEP PMID:15710819
- BEX3 (brain expressed X-linked 3): marker via orthology, IEA based on Bex3 (Rno)
- OPA1 (OPA1 mitochondrial dynamin like GTPase): implicated, IAGP PMID:11810296; IAGP PMID:12073024; IAGP PMID:17188046; 2 more
- BECN1 (beclin 1): marker via orthology, IEA based on Becn1 (Rno)
- NTRK1 (neurotrophic receptor tyrosine kinase 1): marker via orthology, IEA based on Ntrk1 (Rno)
- HLA-DRB1 (major histocompatibility complex, class II, DR beta 1): implicated, IAGP PMID:10511023
- CFH (complement factor H): marker, IEP PMID:20484586
- FOXD3 (forkhead box D3): marker, IEP PMID:28990066
- ID1 (inhibitor of DNA binding 1): marker, IEP PMID:28990066
- MIR145 (microRNA 145): implicated via orthology, IEA based on Mir145 (Rno)
- BCL2 (BCL2 apoptosis regulator): marker via orthology, IEA based on Bcl2 (Rno)
- BAD (BCL2 associated agonist of cell death): marker via orthology, IEA based on Bad (Rno)
- CDKN1B (cyclin dependent kinase inhibitor 1B): marker via orthology, IEA based on Cdkn1b (Rno)
- GEM (GTP binding protein overexpressed in skeletal muscle): marker via orthology, IEA based on Gem (Rno)
- ACE2 (angiotensin converting enzyme 2): implicated via orthology, IEA based on Ace2 (Rno)
- CCR5 (C-C motif chemokine receptor 5): marker, IEP PMID:16159632
- JUN (Jun proto-oncogene, AP-1 transcription factor subunit): marker, IEP PMID:28990066
- LTBP2 (latent transforming growth factor beta binding protein 2): implicated, IAGP PMID:20617341
- NMNAT3 (nicotinamide nucleotide adenylyltransferase 3): implicated via orthology, IEA based on Nmnat3 (Rno)
- TXNIP (thioredoxin interacting protein): marker via orthology, IEA based on Txnip (Rno)
- NGF (nerve growth factor): marker via orthology, IEA based on Ngf (Rno)
- HLA-DQB1 (major histocompatibility complex, class II, DQ beta 1): implicated, IAGP PMID:10511023
- MAS1 (MAS1 proto-oncogene, G protein-coupled receptor): implicated via orthology, IEA based on Mas1 (Rno)
- TNF (tumor necrosis factor): marker via orthology, IEA based on Tnf (Rno)
- MUC5AC (mucin 5AC, oligomeric mucus/gel-forming): marker, IEP PMID:16809382
- MAP1LC3A (microtubule associated protein 1 light chain 3 alpha): marker via orthology, IEA based on Map1lc3a (Rno)
- BAX (BCL2 associated X, apoptosis regulator): marker via orthology, IEA based on Bax (Rno)
- SQSTM1 (sequestosome 1): marker via orthology, IEA based on Sqstm1 (Rno)
- METTL23 (methyltransferase 23, arginine): implicated via orthology, IEA based on Mettl23 (Mmu)
- NTRK2 (neurotrophic receptor tyrosine kinase 2): implicated via orthology, IEA based on Ntrk2 (Rno)
- APOA4 (apolipoprotein A4): marker, IEP PMID:21078314
- SNCG (synuclein gamma): marker, IEP PMID:18728752 | marker via orthology, IEA based on Sncg (Rno)
- SELENBP1 (selenium binding protein 1): marker, IEP PMID:28990066
- VEGFA (vascular endothelial growth factor A): implicated via orthology, IEA based on Vegfa (Rno)
- PBX1 (PBX homeobox 1): marker, IEP PMID:28990066 | marker via orthology, IEA based on Pbx1 (Rno)
- FOXC1 (forkhead box C1): implicated, IAGP PMID:18498376
- SH3PXD2B (SH3 and PX domains 2B): implicated via orthology, IEA based on Sh3pxd2b (Mmu)
- CNTF (ciliary neurotrophic factor): implicated via orthology, IEA based on Cntf (Rno) | implicated, IDA PMID:19060281
- BDNF (brain derived neurotrophic factor): marker via orthology, IEA based on Bdnf (Rno) | implicated, IDA PMID:19422885; IMP PMID:32872441
- HNF4A (hepatocyte nuclear factor 4 alpha): marker, IEP PMID:28990066
- PTGS1 (prostaglandin-endoperoxide synthase 1): marker, IEP PMID:11391707
- EPOR (erythropoietin receptor): marker via orthology, IEA based on Epor (Rno)
- PITX2 (paired like homeodomain 2): implicated via orthology, IEA based on Pitx2 (Mmu)
- WDR36 (WD repeat domain 36): implicated, IAGP PMID:19347049; IAGP PMID:17960130; IAGP PMID:22025897
- NGFR (nerve growth factor receptor): implicated via orthology, IEA based on Ngfr (Rno)
- ANXA3 (annexin A3): marker via orthology, IEA based on Anxa3 (Rno)
- CCND2 (cyclin D2): marker via orthology, IEA based on Ccnd2 (Rno)
- FAS (Fas cell surface death receptor): marker, IEP PMID:19043361
- MIR200C (microRNA 200c): implicated via orthology, IEA based on Mir200c (Rno)
- AGO2 (argonaute RISC catalytic component 2): implicated, IMP PMID:29392316
- LGR4 (leucine rich repeat containing G protein-coupled receptor 4): implicated via orthology, IEA based on Lgr4 (Mmu)
- LINGO1 (leucine rich repeat and Ig domain containing 1): implicated, IMP PMID:19422885
- NEFH (neurofilament heavy chain): marker via orthology, IEA based on Nefh (Rno)
- TXN (thioredoxin): marker via orthology, IEA based on Txn1 (Rno)
- ATF2 (activating transcription factor 2): marker via orthology, IEA based on Atf2 (Rno)
- OPTN (optineurin): implicated, IAGP PMID:16148883; IAGP
- HDAC1 (histone deacetylase 1): marker via orthology, IEA based on Hdac1 (Rno) | marker, IEP PMID:28990066
- EEF2 (eukaryotic translation elongation factor 2): implicated, IDA PMID:20107165

Further genes annotated to more specific terms (66):
MYRF, ASB10, NOS3, GSTM1, GPNMB, ELN, CAV2, HGF, IL2, TYR, TLR4, CDKN2B, PAX6, CDK7, CLU, IL10, APOE, SBF2, ADRB1, GLUL, MYOC, PRSS56, SOD2, PON1, ADIPOQ,
COL6A3, SLC1A3, OGG1, GUCY1A1, MTHFR, ADRB2, TFAP2B, LAMB2, THBS1, EFEMP1, TEK, LRP2, MMP1, MEIS2, EDN1, COL18A1, CRP, ANAPC2, TAP1, NTF4, LOXL1, CAV1, ESR2, CAT, NTM,
FBN1, TP53, CDKN1A, AFAP1, CYP1B1, HSPD1, IL6, APOC3, SLC1A1, STRA6, SOD1, MBL2, ACVR1, LYST, GSTT1, SLC4A4
